Organism: Homo sapiens
Source: Enrichr library Azimuth 2023
Set type: marker genes of a cell type
Resource: https://azimuth.hubmapconsortium.org/

Genes (9):
- EGFL7 (EGF like domain multiple 7)
- CLDN5 (claudin 5)
- CAVIN2 (caveolae associated protein 2)
- IFI27 (interferon alpha inducible protein 27)
- HPGD (15-hydroxyprostaglandin dehydrogenase)
- SPARCL1 (SPARC like 1)
- AQP1 (aquaporin 1 (Colton blood group))
- CA4 (carbonic anhydrase 4)
- IL33R (interleukin 33 receptor)

Gene list: Lung V2 (HLCA)-ann Level 4-EC Aerocyte Capillary
